# hsa-miR-1827

Organism: Homo sapiens
Source: Harmonizome dataset TargetScan Predicted Conserved microRNA Targets
Set type: microRNA
Association: target gene-microRNA associations predicted using conserved miRNA seed sequences
Measurement: association by computational motif search

microRNA 1827. microRNAs (miRNAs) are short (20-24 nt) non-coding RNAs that are involved in post-transcriptional regulation of gene expression in multicellular organisms by affecting both the stability and translation of mRNAs. miRNAs are transcribed by RNA polymerase II as part of capped and polyadenylated primary transcripts (pri-miRNAs) that can be either protein-coding or non-coding. The primary transcript is cleaved by the Drosha ribonuclease III enzyme to produce an approximately 70-nt stem-loop precursor miRNA (pre-miRNA), which is further cleaved by the cytoplasmic Dicer ribonuclease to generate the mature miRNA and antisense miRNA star (miRNA*) products. The mature miRNA is incorporated into a RNA-induced silencing complex (RISC), which recognizes target mRNAs through imperfect base pairing with the miRNA and most commonly results in translational inhibition or destabilization of the target mRNA. The RefSeq represents the predicted microRNA stem-loop. [provided by RefSeq, Sep 2009] (NCBI Entrez Gene Database, 100302217)

Genes (671):
IQGAP2, CFTR, USP12, CPXM2, MAP9, PALD1, YPEL2, SYNPO, ETS1, ASXL2, SPATA18, FAM117B, FGF18, GPRIN3, AFAP1L2, MYC, LRRC7, TPBG, YWHAZ, SCYL2, NRF1, RAB14, LMBR1L, SOCS3, DCTN5,
CCDC136, SLC4A3, EPHA8, ELMOD1, TIE1, CDK17, REEP3, PRPF40B, SERPINH1, VIPAS39, WNT5B, ADAMTS4, PKDCC, SERP1, COQ9, MTMR9, SNX6, ASPHD2, PDE4A, POU3F2, RPS6KA4, VPS52, ST8SIA3, JOSD2, KIF3B,
TET2, PEX5, SYN3, SLC17A7, RBFOX2, KDM3B, SLC12A5, VAT1, CREB5, VCL, VGLL4, FCGRT, KY, SEMA3F, POU2F2, CCNG1, TMEM161A, DELE1, CELF2, THBS1, JAZF1, AWAT2, SMARCD1, INTS14, CORIN,
SF1, NUTF2, MB21D2, CPEB3, PGAP4, BSN, COBLL1, LENEP, MTCL1, ERLN, INSM1, STK39, PA2G4, EME1, FAF1, ARAF, CDKN1B, CACNA1E, NOL4L, POLQ, USP5, GSK3B, OTUD3, RAPGEF5, SYNGAP1,
SCML4, REPS2, NCOA7, SKIDA1, PLEKHA1, LLGL2, ZNF772, KPNA3, EDA, MIDEAS, COL5A3, UCK2, PLXNB1, NLRC5, NHLRC2, SETD1A, PRKAB2, LDLRAD4, DLGAP1, MAPK1IP1L, TAGLN, KANK4, SEC22B, NRXN2, ITGB8,
USP9X, CYP2B6, RASGEF1C, ACADVL, ESRRB, FLT1, TFRC, RETREG2, GPC6, WDR7, ZKSCAN2, RNF4, CRKL, ANK1, PPP6C, GPD2, FSTL3, MYPN, SYT9, RTL3, TUBB, FAM53C, GGA2, RBM23, ELFN2,
SLC9B2, CARNS1, FCHO2, ATP2A3, PPP2R2A, CYTH1, CDK16, DESI1, AGRN, FSTL4, HDAC5, SLC45A3, RIC3, TNS4, FOXP3, MAP4K4, CHURC1-FNTB, ZZZ3, KDM4B, LRP6, SMG5, SH3RF2, COX7A2L, CEBPG, FNTB,
TDRD1, DUOX2, SLC30A6, CORO2B, ALDH5A1, PDZRN3, SMAD1, C19orf47, AP3M1, ESR1, FRMD4A, RALGPS1, ZNRF3, SLC16A13, ATG12, STK40, BEAN1, SGK3, CYB561D2, C8orf44-SGK3, F2RL2, CAMK2A, VTCN1, TTYH2, GPR153,
PIPOX, PCDH7, FNBP1, ANK3, IMPDH1, LACC1, SSH2, SRGAP1, CBX5, KCNE5, DCAF11, ARMC1, EFNB3, BCL6B, ECE1, CEP350, CHIC1, IQSEC2, ARL10, CDKAL1, UHRF2, USP35, P3H2, NMNAT2, DENND1B,
BBC3, CSRNP2, AOPEP, CREB1, FANCE, DNAJC19, ABCC1, IKZF1, PRUNE2, ZNF689, TOMM20, MBD2, ARHGAP1, MEGF9, MAOA, KCNA6, STX17, PLCG1, PLXNA2, NTN1, ZNF282, BCL2L1, IQCJ-SCHIP1, FAM168A, CALM2,
OCRL, DPF1, DGKA, SCHIP1, CD79A, ABTB3, SPSB4, KLHL29, MYCBP2, CLDN2, PLEKHF2, XPC, PABPC1L2A, PPFIA2, SPTBN2, PHF19, THSD7A, PABPC1L2B, ENTPD5, SREK1IP1, LEMD2, SLC43A2, SH3KBP1, TTN, UBE3B,
CERS2, ARHGAP21, RALBP1, GPR180, UBE2Q1, RANBP17, ELOB, MEF2C, MON1B, PLS1, GPX3, KIAA1210, CAMK2B, NUP210, NUDCD3, FBXO22, GORAB, LRRC38, SPATS2, NLE1, HSD3B2, NF2, PTGS2, NALF2, ERF,
ORAI3, ESRRA, PIM1, SUDS3, NOTCH2NLA, BCL7B, ZMYM3, C2CD2L, ARHGAP29, ZSWIM5, FAM133B, SIKE1, PTEN, DHRS11, LENG8, SPEG, VASP, ZNF346, ZNF710, N4BP2L2, CACNA1C, PRKAG2, ZFP14, BCAT1, TOM1,
KLHL20, FRAS1, FABP3, FNDC5, MYD88, SNRNP27, NAB1, DNAJC16, LY6E, FBXW7, PRKCA, CTDSPL, CCDC178, ERBB4, KCNK4, ARSI, MRGBP, ENTPD4, PPP2R3A, BMF, MEIS2, PIANP, DIP2B, LGALS1, BDKRB2,
PHF13, CCNT2, PDE7B, METAP1, RNF24, P2RX1, TMEM68, CYP2U1, ELAPOR1, SYN1, EIF4G3, LYNX1, WNT1, AUH, EPHA6, SETBP1, NT5E, NGDN, PCLO, GFOD1, FIGN, STARD3, KLHDC8B, NOS1, MKX,
RNF122, DLGAP4, ASIC1, FAM135B, AHR, PTPRU, BCAN, NEURL4, SCARA5, GNPTAB, CASC3, RAB5B, KIAA0930, CWF19L1, DUSP9, SNX33, NFATC3, POGLUT1, PIGZ, JOSD1, SFXN2, CHIT1, LRRC59, PPP1R15B, LRP8,
LIMK1, MYRIP, ZFHX2, DHDDS, CSMD1, GRB10, FAM120C, PDGFRB, PAK6, PLXNA4, LYPLA2, MOB3C, TOP2A, EFNB1, OSBPL3, ADCY2, CDC42SE1, IGF1, FGD1, MAPKBP1, SLC38A12, UBE2QL1, PROM2, EMID1, TFCP2L1,
CBFA2T2, PBX1, RUNDC1, VPS18, MBD6, HDHD5, PDE7A, LSM11, SHISAL1, MED19, STK35, PAG1, GPR162, TBC1D12, SLC2A10, CTNND1, FBXO41, SCD, HNRNPUL1, SH3BGRL2, RNF41, RNF144A, MIEF1, PLCD1, SLC8A1,
RAI14, EFNB2, ZFYVE1, TOR1AIP1, ERAP1, RAPGEF1, BACH2, RAB3B, CCDC120, CLCN5, HYCC2, ANKRD52, URM1, NAB2, GOLGA7B, NCOR2, PTAR1, FOXP2, GPT2, IRF1, SMAD2, PRG2, FAXC, NLGN2, ENTPD7,
GRHL3, TIA1, NLN, CLLU1, SEMA5A, CELF3, TSPOAP1, RIMBP2, RNF220, KIF1C, UBTD1, C6orf120, SIRPA, ANTXR2, BHLHE41, ATXN7L3B, OTUB2, RAB1B, NUAK1, UBN1, ROBO2, PCBP4, B3GNT7, KCTD17, H1-0,
SLC16A6, PSD4, TCTA, SPRED1, SNX18, NUP58, HIF1AN, DIXDC1, TRAM2, FMN1, B4GALT2, XK, TNPO1, CDR2L, MAF, NAA50, KMT2A, FLNA, GIGYF1, ALG10B, UBE2M, RNF150, PITPNM3, SLC25A1, ACBD5,
STAT5B, ZNF862, ACP7, DCANP1, USF2, NFASC, NHSL3, NECAB3, TNS3, BCL2L13, UBE4A, LZTS3, TCF4, USP46, SMC1A, ARK2C, TMEM63A, TENM4, SLC2A13, ZNF740, NIPA1, HOXC13, ERGIC1, TMOD2, E2F6,
CHP1, RNF144B, MED9, AGFG1, WIZ, PCDHA2, PCDHA12, DYRK1A, E2F3, PCDHA3, SLC30A4, PCDHA6, PCDHA1, PCDHA8, PCDHA7, PCGF5, PCDHAC2, PCDHA13, PCDHAC1, CHRM1, PCDHA11, PCDHA10, PSKH1, HIC2, PCDHA9,
PCDHA5, PCDHA4, VANGL2, NECTIN1, SRRM4, AHCYL2, CCNI2, RBM14, SH3TC2, PIP4K2B, FZD3, WDTC1, KDM2A, DICER1, XYLT1, APBA1, NAPEPLD, RC3H1, ANKRD23, SCARF2, SOCS7, RUBCN, GIGYF2, LONRF2, EXOC5,
CNP, TNRC6B, CD47, ARMH3, GPAM, SOX6, PCARE, PELI2, RNF44, KIF21B, TSKU, MCTP2, WBP1L, PRR14L, TMEM92, MLEC, ZBTB39, LMX1B, LSM8, TNS1, NFIB, FBRS, ZDHHC9, SHC1, PRTG,
EIF5A2, NAA40, PTPRT, RBBP4, LCOR, CAMK2G, UNC5C, SYT7, EYA3, SHISA7, NDST1, PSD3, SF3B3, GDF11, RFT1, UBN2, GRIK3, SP1, BCL2L2, CALN1, SHISA6, TRIM67, RAB15, TET3, SV2B,
SLC36A1, SAP30L, ONECUT2, ZNF618, ZBTB44, RAB27B, RIMS4, SLC24A2, SCN2B, RIMS3, SLC31A1, AKNA, ZFTA, DNAL1, FMNL3, SOX12, EPB41L5, CLIC5, IBA57, SDC3, CRTC3

Link: http://www.targetscan.org/cgi-bin/targetscan/vert_70/targetscan.cgi?mirg=hsa-miR-1827
